Set: Skeletal Muscle Atrophy MP:0009417
Species: Mus musculus
Database: Enrichr library MGI Mammalian Phenotype Level 4 2024
Set type: genes associated with a phenotype
Resource: http://www.informatics.jax.org/

Genes (28):
Mtm1, Chat, Clcc1, Zfp106, Slc18a3, Ndnf, Scyl1, Ndrg1, Hoxc10, Chrne, Tardbp, Mdga2, B4gat1, Rrm2b, H6pd, Hat1, Agrn, Notch3, Rb1, MORC2, Magel2, Dmd, Pabpn1, Cfap276, Scn4a,
Selenon, Pla2g6, Clp1
